ovarian dysgenesis 6
Xenopus laevis, Alliance of Genome Resources disease annotations

A 46 XX gonadal dysgenesis that has material basis in homozygous mutation in the NUP107 gene on chromosome 12q15.

Identifier: DOID:0080498
Synonyms: ODG6
Parent terms: is a autosomal recessive disease; is a 46 XX gonadal dysgenesis
Evidence codes: IEA electronic annotation

Associated genes (1):
- nup107.S (nucleoporin 107kDa S homeolog): implicated via orthology, IEA based on NUP107 (Hsa)
